Organism: Schizosaccharomyces pombe
Source: PomBase single-locus phenotype annotations

Genes whose perturbation gives this phenotype (54):
- dus2 (tRNA dihydrouridine synthase Dus2): dus2delta (deletion, cell growth assay) PMID:34798057
- shk2 (PAK-like kinase Shk2): shk2::ura4 (disruption, Not assayed or wild type, cell growth assay) PMID:9660817
- oga1 (protein stm1): oga1delta (deletion, cell growth assay) PMID:23640107
- par2 (serine/threonine protein phosphatase PP2A regulatory subunit B-56 Par2): par2delta (deletion, microscopy) PMID:11380623
- mpr1 (histidine-containing response regulator phosphotransferase Mpr1): mpr1delta (deletion, cell growth assay) PMID:12596864
- maf1 (RNA polymerase III-inhibiting protein Maf1): maf1delta (deletion, microscopy) PMID:29330317
- slm9 (histone H3.3-H4 chaperone, HIR complex WD repeat subunit Hip2): slm9delta (deletion, microscopy) PMID:16428807
- ubp8 (SAGA complex ubiquitin Ubp8): ubp8delta (deletion, Other) PMID:19056896
- erg5 (C-22 sterol desaturase Erg5): erg5delta (deletion, microscopy) PMID:18310029
- res1 (MBF transcription factor complex subunit Res1): res1- (unknown, Not assayed or wild type, Other) PMID:1464317
- hip3 (histone chaperone Hip3): hip3delta (deletion, microscopy) PMID:16428807
- fkh1 (FKBP-type peptidyl-prolyl cis-trans isomerase Fkh1): fkh1+ (wild_type, Overexpression, microscopy) PMID:11335722
- ste11 (DNA-binding transcription factor Ste11): ste11-T305A,T317A (amino_acid_mutation, Not assayed or wild type, microscopy) PMID:15713656
- pmt1 (DNA methyltransferase): pmt1delta (deletion, cell growth assay) PMID:7862522
- mfm1 (M-factor precursor Mfm1): mfm1delta (deletion, cell growth assay) PMID:8196631
- cyr1 (adenylate cyclase): cyr1delta (deletion, cell growth assay) PMID:12456004
- fsv1 (SNARE Stx8): fsv1delta (deletion, microscopy) PMID:14575697
- pmd1 (leptomycin transmembrane transporter Pmd1): pmd1delta (deletion, microscopy) PMID:8104396
- cdc42 (Rho family GTPase Cdc42): cdc42-Q132A (amino_acid_mutation, Not assayed or wild type, Other) PMID:41855172; cdc42-Q134A (amino_acid_mutation, Not assayed or wild type, Other) PMID:41855172; cdc42-E140A (amino_acid_mutation, Not assayed or wild type, Other) PMID:41855172; 17 more
- fus1 (formin Fus1): fus1-deltaTR2 (partial_nucleotide_deletion, Not assayed or wild type, cell growth assay) PMID:7791776; fus1-deltaTR1 (partial_nucleotide_deletion, Not assayed or wild type, cell growth assay) PMID:7791776
- rax2 (cell polarity factor Rax2): rax2delta (deletion, cell growth assay) PMID:17085965
- pac1 (double-strand-specific ribonuclease Pac1): pac1-T289 (partial_amino_acid_deletion, Not assayed or wild type, microscopy) PMID:7616961; pac1-G178S (amino_acid_mutation, Overexpression, microscopy) PMID:7616961; pac1-A346V,A347V (amino_acid_mutation, Overexpression, microscopy) PMID:7616961; 3 more
- dus4 (tRNA dihydrouridine synthase Dus4): dus4delta (deletion, cell growth assay) PMID:34798057
- mip1 (WD repeat-containing protein): mip1-R113A (amino_acid_mutation, Not assayed or wild type, Substance quantification) PMID:34499159; mip1-R358A (amino_acid_mutation, Not assayed or wild type, Substance quantification) PMID:34499159; mip1-R504A (amino_acid_mutation, Not assayed or wild type, Substance quantification) PMID:34499159; 1 more
- dus1 (tRNA dihydrouridine synthase Dus1): dus1delta (deletion, cell growth assay) PMID:34798057
- msa1 (RNA-binding protein Msa1): msa1delta (deletion, cell growth assay) PMID:15166138
- rhb1 (Rheb GTPase Rhb1): rhb1+ (wild_type, Overexpression, microscopy) PMID:10835385
- ste20 (target of rapamycin complex 2 subunit ste20): ste20+ (wild_type, Overexpression, cell growth assay) PMID:10467002
- nrd1 (RNA-binding protein Nrd1): nrd1delta (deletion, microscopy) PMID:9671458
- ecl3 (protein Ecl3): ecl3delta (deletion, microscopy) PMID:25204792
- mal3 (microtubule-binding protein Mal3): mal3delta (deletion, microscopy) PMID:23755176
- met6 (homoserine O-acetyltransferase Met6): met6-31 (unknown, Not assayed or wild type, cell growth assay) PMID:9829945
- nda3 (beta-1 tubulin): ben1- (unknown, Not assayed or wild type, cell growth assay) PMID:6887245
- atf21 (Atf-CREB family transcription factor Atf21): atf21delta (deletion, microscopy) PMID:8824587
- ecl2 (protein Ecl2): ecl2delta (deletion, microscopy) PMID:25204792
- pat1 (serine/threonine protein kinase Ran1/Pat1): pat1+ (wild_type, Overexpression, microscopy) PMID:8945514
- iph1 (metallopeptidase): iph1delta (deletion, cell growth assay) PMID:9450053
- gpa2 (heterotrimeric G protein alpha-2 subunit Gpa2): gpa2delta (deletion, cell growth assay) PMID:1340462
- cmk2 (MAPK-activated protein kinase Cmk2): cmk2delta (deletion, cell growth assay) PMID:12589433
- mat2-Pi (silenced P-specific polypeptide Pi): mat2-Pidelta (deletion, microscopy) PMID:30089908
- nam1 (ncRNA): nam1+ (wild_type, Overexpression, microscopy) PMID:28765164
- mfm3 (M-factor precursor Mfm3): mfm3delta (deletion, cell growth assay) PMID:8196631
- mfm2 (M-factor precursor Mfm2): mfm2delta (deletion, cell growth assay) PMID:8196631
- git5 (G protein beta subunit Git5): git5+ (wild_type, Overexpression, cell growth assay) PMID:8804400
- git7 (co-chaperone Git7): git7-GFP (fusion_or_chimera, Not assayed or wild type, cell growth assay) PMID:12456004
- dis2 (type 1 serine/threonine-protein phosphatase catalytic subunit Dis2): dis2delta (deletion, microscopy) PMID:28041796
- ecl1 (extender of chronological lifespan protein Ecl1): ecl1delta (deletion, microscopy) PMID:25204792
- gsk3 (serine/threonine protein kinase Gsk3): gsk3delta (deletion, microscopy) PMID:8524294
- ntp1 (alpha,alpha-trehalase Ntp1): ntp1delta (deletion, cell growth assay) PMID:9495778
- ste7 (meiosis specific arrestin family membrane adaptor Ste7): sms1-4A (amino_acid_mutation, Not assayed or wild type, microscopy) PMID:41844616
- par1 (serine/threonine protein phosphatase PP2A regulatory subunit B-56 Par1): par1delta (deletion, microscopy) PMID:11380623; par1delta (deletion, transcript expression level) PMID:29079657
- wat1 (TOR complex subunit Wat1): pop3-S116D (amino_acid_mutation, Not assayed or wild type, microscopy) PMID:29699848
- byr1 (MAP kinase kinase Byr1): byr1+ (wild_type, Overexpression, microscopy) PMID:3042386; byr1-S22A (amino_acid_mutation, Not assayed or wild type, microscopy) PMID:33823663
- gad8 (serine/threonine protein kinase (AGC family) Gad8): gad8-S546D (amino_acid_mutation, Not assayed or wild type, microscopy) PMID:12805221; gad8-K263C (amino_acid_mutation, Not assayed or wild type, microscopy) PMID:33137119

Further genes annotated to more specific terms (1):
byr2

Phenotype: normal mating efficiency
A biological process phenotype in which the observed mating efficiency, as determined by counting zygotes, asci, and sometimes spores, is normal (i.e. the same as in wild-type cells).
Identifier: FYPO:0001147
Parent terms: is a cell population phenotype; is a normal phenotype
Child terms with annotated genes: normal mating efficiency during nitrogen stress (2)
